Gene set: inner mitochondrial membrane organization (GO:0007007)
Species: Saccharomyces cerevisiae
Database: YeastEnrichr library GO Biological Process 2018
Set type: genes annotated to a Gene Ontology biological process

Genes (29):
SHE9, MIC10, MBA1, TIM13, TIM10, TIM12, UPS2, MIC27, TIM54, ATP14, OXA1, MIC60, PHB1, TIM18, TIM22, MIC19, AIM24, YTA12, SDH3, MIC12, ATP20, TIM11, MGR2, AFG3, TIM8,
TIM9, TAZ1, TOM70, MIC26
